Organism: Homo sapiens
Source: TransmiR v3, ChIP-seq

Level 1: binding at a predicted promoter (76):
- hsa-mir-10523
- hsa-mir-12121
- hsa-mir-12133
- hsa-mir-12136
- hsa-mir-1290
- hsa-mir-1301
- hsa-mir-1302-10
- hsa-mir-1302-3
- hsa-mir-1305
- hsa-mir-151a
- hsa-mir-181a-2
- hsa-mir-181b-2
- hsa-mir-1908
- hsa-mir-2467
- hsa-mir-3126
- hsa-mir-3140
- hsa-mir-3150b
- hsa-mir-3162
- hsa-mir-33a
- hsa-mir-3649
- hsa-mir-3650
- hsa-mir-365b
- hsa-mir-3688-1
- hsa-mir-3927
- hsa-mir-3929
- hsa-mir-3940
- hsa-mir-422a
- hsa-mir-4302
- hsa-mir-4423
- hsa-mir-4440
- hsa-mir-4441
- hsa-mir-4463
- hsa-mir-4503
- hsa-mir-4668
- hsa-mir-4693
- hsa-mir-4695
- hsa-mir-4701
- hsa-mir-4725
- hsa-mir-4767
- hsa-mir-4775
- hsa-mir-4776-2
- hsa-mir-4793
- hsa-mir-486-2
- hsa-mir-5087
- hsa-mir-5093
- hsa-mir-548ao
- hsa-mir-548d-2
- hsa-mir-548j
- hsa-mir-548o
- hsa-mir-554
- hsa-mir-557
- hsa-mir-580
- hsa-mir-587
- hsa-mir-614
- hsa-mir-621
- hsa-mir-626
- hsa-mir-629
- hsa-mir-649
- hsa-mir-6499
- hsa-mir-6501
- hsa-mir-6529
- hsa-mir-661
- hsa-mir-6756
- hsa-mir-6772
- hsa-mir-6859-2
- hsa-mir-6863
- hsa-mir-6875
- hsa-mir-7-3
- hsa-mir-7702
- hsa-mir-7973-2
- hsa-mir-8059
- hsa-mir-8067
- hsa-mir-944
- hsa-mir-9902-1
- hsa-mir-9902-2
- hsa-mir-9903

Level 2: binding at a promoter supported by high-throughput data (8):
hsa-mir-1253 hsa-mir-3680-1 hsa-mir-4485 hsa-mir-5692b hsa-mir-6516 hsa-mir-6859-3 hsa-mir-6894 hsa-mir-6895

Transcription factor: DLX6 (distal-less homeobox 6)
